Organism: Homo sapiens
Source: KEA3, Cheng.PPI library
Content: binding partners compiled by Cheng and colleagues

Interacting proteins (23):
ELAVL1, HDAC5, PDK1, CHGB, RHOA, MAP3K2, CASP3, FAM193B, PTPN13, EIF3G, EEF1A1, MYO9B, NEDD4, USP11, SETX, PDPK1, PLCG1, CEBPA, AKT1, NCK1, PTEN, NCK2, WDR20

Kinase: PKN2 (protein kinase N2)
